Gene list: REACTOME_CS_GAG_BIOSYNTHESIS
Species: Homo sapiens
Database: MSigDB 2026.2.Hs, Reactome pathways
Description: CS-GAG biosynthesis
Exact source: R-HSA-2022870

Members (21):
- CHST15 (carbohydrate sulfotransferase 15)
- BGN (biglycan)
- BCAN (brevican)
- CSPG4 (chondroitin sulfate proteoglycan 4)
- CHST3 (carbohydrate sulfotransferase 3)
- CHST9 (carbohydrate sulfotransferase 9)
- CHPF (chondroitin polymerizing factor)
- UST (uronyl 2-sulfotransferase)
- CSGALNACT2 (chondroitin sulfate N-acetylgalactosaminyltransferase 2)
- DCN (decorin)
- NCAN (neurocan)
- CHSY1 (chondroitin sulfate synthase 1)
- VCAN (versican)
- CHST11 (carbohydrate sulfotransferase 11)
- CHPF2 (chondroitin polymerizing factor 2)
- CHST7 (carbohydrate sulfotransferase 7)
- CSPG5 (chondroitin sulfate proteoglycan 5)
- CHSY3 (chondroitin sulfate synthase 3)
- CHST13 (carbohydrate sulfotransferase 13)
- CSGALNACT1 (chondroitin sulfate N-acetylgalactosaminyltransferase 1)
- CHST12 (carbohydrate sulfotransferase 12)
